Organism: Rattus norvegicus
Source: Rat Genome Database Pathway Ontology annotations
Further genes annotated only to more specific terms: 437
Evidence codes: IDA direct assay

Genes annotated directly (1):
- Lhcgr (luteinizing hormone/choriogonadotropin receptor): IDA PMID:2502842

Pathway: peptide and protein hormone signaling pathway
Identifier: PW:0000467
Parent terms: is a hormone signaling pathway
Child terms with annotated genes: insulin signaling pathway (159); insulin-like growth factor signaling pathway (40); angiotensin signaling pathway (41); leptin system pathway (13); melanocortin system pathway (24); apelin signaling pathway (2); natriuretic peptide signaling pathway (6); vasopressin signaling pathway (55); corticotropin-releasing hormone signaling pathway (12); oxytocin signaling pathway (4); endothelin signaling pathway (65); altered peptide and protein hormone signaling pathway (11); ghrelin system pathway (2); growth hormone signaling pathway (2); adiponectin signaling pathway (3); somatostatin signaling pathway (7); orexin/hypocretin signaling pathway (6); glucagon signaling pathway (5); erythropoietin signaling pathway (34); gonadotropin-releasing hormone signaling pathway (97); luteinizing hormone signaling pathway (11); follicle-stimulating hormone signaling pathway (12); parathyroid hormone family signaling pathway (8)
